Relations of Saccharomyces cerevisiae ARF3 in curated interaction databases, through Pathway Commons

ARF3 interacts with ADH4 (IntAct/BioGRID) [PMID 18467557]; NAB2 (BioGRID) [PMID 19840948]; VPS41 (BioGRID) [PMID 18809726].